Organism: Mus musculus
Source: MSigDB 2026.2.Mm, Mammalian Phenotype Ontology

Members (29):
Bloc1s6, Lyz2, Fbln1, Cftr, Rnf213, Cyld, Plat, Cav1, Errfi1, Dkc1, Ptgs2, Egfr, Crebbp, Plxnd1, Hyal3, Wfdc2, Hat1, Wnt5a, Cebpa, Cxcr3, Upk1a, Egr1, Plau, Stk40, Ctcf,
Zmynd10, Sharpin, Sftpc, Pthlh

Gene set: MP_ABNORMAL_LUNG_INTERSTITIUM_MORPHOLOGY
any structural anomaly of the connective tissue located between the respiratory (airway and alveolar) epithelium, the capillary endothelium and pleural mesothelium; it contains basement membrane composed of collagen, elastin, proteoglycans, and fibronectin; it functions in the mechanical behavior of the lung, and forms a barrier to regulate the flow of plasma constituents from the capillaries to the airway and alveolar spaces
Exact source: MP:0002276
